Organism: Homo sapiens
Source: miEAA, NPInter precursor

microRNAs (2):
hsa-mir-30c-1, hsa-mir-320a

microRNA set: DYRK1B
